Organism: Homo sapiens
Source: Probes & Drugs

Targets (6):
- FFP: biochemical pActivity 4.45
- NPC1 (NPC intracellular cholesterol transporter 1): biochemical pActivity 5.25
- RAB9A (RAB9A, member RAS oncogene family): biochemical pActivity 5.5
- RORC (RAR related orphan receptor C): biochemical pActivity 6.65
- SKN-1: biochemical pActivity 4.64
- SMN1 (survival of motor neuron 1, telomeric): biochemical pActivity 5.25

Compound: ML104
